Organism: Homo sapiens
Source: miEAA, miRTarBase mature

microRNAs (1):
hsa-miR-124-3p

microRNA set: SLC13A2
